Organism: Homo sapiens
Source: Rat Genome Database disease ontology annotations
Evidence codes: IAGP association of genotype and phenotype

Genes annotated directly (1):
- GDF3 (growth differentiation factor 3): IAGP from ClinVar; IAGP from OMIM; IAGP from ClinVar PMID:25741868

Disease: isolated microphthalmia 7
An isolated microphthalmia characterized by unilateral microphthalmia that has material basis in caused by mutation in the GDF3 gene on chromosome 12p13.
Identifier: DOID:0060838
Synonyms: MCOP7
Parent terms: is a autosomal dominant disease; is a isolated microphthalmia
